PMC5410272-oncotarget-08-22903-s002.docx-1-siGOLGB1 UP
Homo sapiens, Enrichr library Rummagene signatures

Study: PMC5410272
Set type: gene sets mined from supplementary tables of open-access papers
Resource: https://rummagene.com/

Labelled up (21):
- MKRN1 (makorin ring finger protein 1)
- MKRN4P (makorin ring finger protein 4, pseudogene)
- SMCO4 (single-pass membrane protein with coiled-coil domains 4)
- HAMP (hepcidin antimicrobial peptide)
- PPP3R1 (protein phosphatase 3 regulatory subunit B, alpha)
- LAMC1 (laminin subunit gamma 1)
- GEMIN5 (gem nuclear organelle associated protein 5)
- RABL3 (RAB, member of RAS oncogene family like 3)
- INTS5 (integrator complex subunit 5)
- MTMR6 (myotubularin related protein 6)
- GINS2 (GINS complex subunit 2)
- RMI2 (RecQ mediated genome instability 2)
- PRMT3 (protein arginine methyltransferase 3)
- RNF144A (ring finger protein 144A)
- RXRA (retinoid X receptor alpha)
- CLDN12 (claudin 12)
- IMPA2 (inositol monophosphatase 2)
- CDK2 (cyclin dependent kinase 2)
- FZD4 (frizzled class receptor 4)
- SNRPB2 (small nuclear ribonucleoprotein polypeptide B2)
- CDK6 (cyclin dependent kinase 6)
